Organism: Danio rerio
Source: Alliance of Genome Resources curated wild-type expression
Aspect: zebrafish anatomy

Genes expressed here (1):
- rltgr (RAMP-like triterpene glycoside receptor): (Larval:Days 7-13, immunohistochemistry) PMID:29044184

Structure: upper lip
Lip that covers the upper portion of the mouth.
Identifier: ZFA:0005226
Parent terms: is a lip
